Organism: Caenorhabditis elegans
Source: Alliance of Genome Resources curated wild-type expression

Genes expressed here (2):
- hlh-2 (Helix-loop-helix protein hlh-2): (Nematoda Life Stage, immunohistochemistry) PMID:15282161
- lin-12 (lin-12/Notch intracellular domain): (Nematoda Life Stage, in situ reporter) PMID:8647389

Structure: Z4.aa
post-embryonic cell of pedigree Z4.aa
Identifier: WBbt:0007687
Parent terms: is a post-embryonic cell
